Endothelial cells (blood brain barrier)
Mus musculus, PanglaoDB

Organ: Vasculature
Germ layer: Mesoderm

Other markers (17):
- Abcg2 (ATP binding cassette subfamily G member 2 (Junior blood group))
- Alcam (activated leukocyte cell adhesion molecule)
- Foxf2 (forkhead box F2)
- Foxl2 (forkhead box L2)
- Foxq1 (forkhead box Q1)
- Gfap (glial fibrillary acidic protein)
- Gpr37l1 (G protein-coupled receptor 37-like 1)
- Lef1 (lymphoid enhancer binding factor 1)
- Ppard (peroxisome proliferator activator receptor delta)
- Slc13a4 (solute carrier family 13 (sodium/sulfate symporters), member 4)
- Slc19a1 (solute carrier family 19 (folate transporter), member 1)
- Slc23a2 (solute carrier family 23 (nucleobase transporters), member 2)
- Slc38a3 (solute carrier family 38, member 3)
- Tnfrsf19 (tumor necrosis factor receptor superfamily, member 19)
- Tnfrsf21 (tumor necrosis factor receptor superfamily, member 21)
- Zfp551 (zinc finger protein 551)
- Zic3 (zinc finger protein of the cerebellum 3)
